# NCI-H1915

Organism: Homo sapiens
Source: Harmonizome dataset COSMIC Cell Line Gene Mutation Profiles
Set type: cell line
Association: gene-cell line associations by mutation of gene in cell line
Measurement: gene mutation by data aggregation

Human non-small cell lung cancer cell line. (BRENDA Tissue and Enzyme Source Ontology, BTO_0004426)

Genes (546):
ZFHX4, ZNF536, PHETA1, PRMT6, GART, DDX56, BEND5, IQGAP3, EPHA3, KLRC1, ATG9A, OR14K1, TMEM63C, KRTAP4-9, PRSS1, SLC4A10, LCE1C, CENPE, MUC4, SLC18A2, HTR3D, MPDZ, TBX4, MTOR, C8B,
CCDC57, SOX5, TTLL3, LRRK2, MYLK4, SCN8A, ADGRG4, ARHGAP40, ARFGEF2, LEKR1, HOXA2, PCYT1B, ATP2A3, OSBPL2, PRKDC, OR51A7, VWF, PDCD11, PAMR1, REPIN1, UBE2J2, UCK2, ARHGEF2, TNRC6A, FOXD2,
FZD10, RHOT1, CDHR3, ZKSCAN1, SLF1, H2AC21, FLRT1, KIF21A, ASXL3, AHNAK2, RHO, KITLG, OR10Z1, NIBAN1, ABCA6, OR4C15, ANKRD36C, UBR5, EHD4, SLC39A6, TTC7A, SPATA31D1, EMILIN1, PCDHGB1, PALS2,
CACNA1E, LRRC8E, ABCA13, SLC5A7, GRIP1, COL22A1, MMP10, HEATR3, ZFP91, ZNF512B, HOXD8, OR6T1, CNDP2, PCLO, ADCY7, GRIN2B, RARA, SNAI2, BIRC6, REV1, OR12D3, FOXRED2, CNTNAP5, RALGDS, TTC21B,
RUNX1T1, SIGLEC1, MBD2, SH2D3C, KAT2B, CYB561, PTCD1, KPRP, BNC1, NELL1, THBS2, NPSR1, ABCC4, LHX5, PITX1, DLX4, TRPC3, HDAC4, DPP6, ZMIZ1, SYT6, PXYLP1, FBXW8, SCUBE1, NCOA4,
MROH2A, MSH4, TACC2, APOBEC3G, ADAM28, LIPH, SCARA3, HR, RGS9, LARS1, FMN2, KRTAP5-5, PKP2, PLXNB1, PLCE1, GASK1A, GOLGA4, PDHA2, HDLBP, ATP13A1, CAPRIN2, SPATA17, SMAP2, LRRC58, ZFP91-CNTF,
SIK3, SLC5A6, TGFBR2, SIRPB2, ZNF804A, EBF3, OR14C36, OGFOD2, SCNN1D, CCDC50, DNAH10, ALOXE3, DCDC1, MYBPH, SSTR1, RPL10L, BUD23, TBX2, EPS8L3, RECQL5, FRRS1, P2RX7, XRCC5, OR51S1, TEKTL1,
F11, MYH4, PRDM7, IRF6, ZNF416, OCA2, ABHD17A, TFG, LRP1B, SMC3, ROBO1, KALRN, DCP1B, PGLS, RAMP2, ZNF804B, CD300A, ZNF862, GTF3C3, IL26, MAP3K20, SFRP2, SLC8A2, KCNS1, XYLB,
DLGAP5, KCNK2, CTNND2, GPR152, ZNF692, PWP1, ACAT1, RABGAP1L, PRPH, ZKSCAN2, KIAA1671, MTREX, SRRT, BCL11B, UTP14C, USP35, CDCP2, AMN, SLC22A16, SMG1, OR9G4, PLXNC1, RASIP1, TRIO, IGSF10,
TNRC6C, LRRD1, OR4D6, NAT8, MAN2C1, LMOD3, SRPK3, SLC26A10P, MATCAP2, TTF2, ZNF638, PAPLN, SREK1IP1, CPT1A, EPHA10, ZNF737, ZNF354C, OR9Q1, ZNF135, KCNH2, ITM2B, RYR2, ST8SIA6, PEG3, C5,
TFDP2, RNF123, LRP10, OR8U1, TRAK2, MAP3K19, CNKSR2, SULT1C3, CD1D, PTPRD, RNF19A, OR4C46, OTOL1, PARG, STK11, DCHS1, MMAB, KRTAP4-7, FRZB, ASAP1, EIF2AK1, MUC17, TGFBR1, SYTL2, MPO,
CREBZF, FBN1, CCN2, MYO7A, FKBP15, SBF2, GTF3C1, MYH3, ZNF230, VN1R4, CCDC74A, FOXL1, GLI3, ADGRB1, HAPLN1, TRIM39, PTPRB, OS9, DACH2, CEP83, USP24, NPR3, BICRAL, SLITRK2, NALCN,
TRPS1, ZIM2, SERPINA11, ADGRL3, ADAM30, CFAP57, BARD1, CRB2, CYP27A1, PPIAL4G, HHIPL1, PTCRA, PKD1, THAP5, AOX1, NPC2, PNPLA7, OR2T1, CCL4L2, CASP9, STAB1, ANKRD52, CACNG3, VANGL2, PRRC2A,
PPP4R4, SERGEF, UNC13A, TSPAN10, CACNA1S, SMPD2, LYST, MCOLN1, CNTNAP3, ANKRD18B, TGFBI, ZNF606, NCOA6, MED12L, OTOG, NFRKB, PREX1, AFAP1L2, MKI67, BDP1, SYCP3, AGAP2, DNAH1, PCDHGB3, TIPARP,
RP1L1, FAT3, MS4A3, DIO3, LGALS14, STARD9, TRIM66, RNASE8, CFTR, HMCN1, IFNE, RCHY1, GRAMD1C, HTT, FASTKD1, MROH7, OTUD7B, ZNF844, GRB7, S1PR1, VSIG10L, GRIN2C, ALDH1L1, OR1D5, WWOX,
HYDIN, TSLIG3A, CIDEA, MMEL1, NASP, GALNT17, SULF1, ADRA2B, UGGT2, WDR17, LRP2, P2RX5, ADAMTS20, MYD88, USP37, CHRNA4, LIM2, SKIL, PEPD, PDS5A, OR2L3, HGF, RB1CC1, RUFY4, FOXN2,
PINX1, MEPCE, OVCH2, USE1, UNC5A, EPRS1, GRM8, VGLL3, ATP1A4, PPIL3, PRAP1, APOB, ITGAD, CD53, OR51A2, TECPR1, CNTNAP2, ASPNAT, WDFY3, ABL1, NDRG3, OR2W3, PCDHB11, SNCB, SLC22A10,
ZNF479, HSPG2, MAP2K3, CCDC91, SYNE2, AAGAB, OR2G6, TNR, AQP4, CREB3, SEPHS1, KIT, CEBPZ, GJB4, DNAH5, TRPM8, HLA-C, SEL1L3, FBN2, CMTR2, SEL1L2, MYO15A, PLEKHG4B, SPATA31D4, CD36,
ALKBH7, VWA5B1, DNAH9, OR51A4, DOK3, TMEM132B, CCNT2, TNS1, FHIP1B, ESF1, AUTS2, RPE65, SI, NEK3, NRCAM, CCNB3, NKD2, ZNF716, MYOM2, OR2F2, LILRA5, ATG3, SEMA5A, DNAH17, SPESP1,
KRTAP5-1, OR2Y1, TNIP3, LONRF1, SLC22A12, SMUG1, ZNF404, KMT2C, AMIGO2, DSCR4, LRP4, KCNH1, GRHPR, CDKN2A, KRT79, TDRD1, ZNF85, TP53, CCDC40, IKZF2, TMEM89, TAL1, HRAS, ENPP3, CCDC66,
TRIM29, SLCO4C1, CNGA2, SEPTIN4, ACKR5, NF1, NOD2, FLG, GJB3, TMEM178A, GRIK4, PCDHB13, BRD10, PKHD1, LCP2, CHP2, OTOGL, KEAP1, OR9A4, FMR1NB, USP5, TTC39C, OR9I1, FNDC7, SOX14,
SIX3, ZNF317, PDE1C, FCRL3, JAKMIP1, FAM86C1P, GPR158, KDM4A, OR10R2, MATN4, MYO1C, GBP5, MYCBPAP, POLR1A, BRINP3, ADAM19, ABCC9, GTF2H1, C3AR1, RTL4, PPP1R7
